negative regulation of peptidase activity (GO:0010466)
Caenorhabditis elegans, WormEnrichr library Coexpression Predicted GO Biological Process 2018

Set type: genes predicted for the term from their co-expression with genes already linked to it

Genes (191):
osm-11 clc-1 ttr-21 K08D8.5 R02F2.8 lys-2 acl-12 pgp-11 swt-1 ctsa-1.2 fat-5 B0303.11 lec-8 nhr-80 cpt-3 nhx-1 flp-9 ncr-1 grd-3 skr-3 gpa-17 aqp-7 twk-5 gpx-5 spp-5
prx-13 kgb-2 cpz-2 C50F4.8 fat-6 Y51A2D.13 F41E7.2 srp-6 lin-18 asm-2 acy-4 pnc-1 cyp-34A9 dach-1 C01C4.3 sulp-2 mdl-1 sulp-8 glc-1 aagr-1 slc-9B.2 avr-15 cyp-33E1 F20G2.5 slc-17.4
sulp-7 K07E3.4 F11F1.1 gba-1 D2030.2 asp-3 msi-1 ZK550.6 nex-1 kin-15 ins-7 twk-1 sek-4 cav-2 jun-1 tnc-2 cyp-33C4 C26C6.9 asp-6 Y40H7A.10 Y105C5A.24 catp-7 pxl-1 aex-1 cka-2
npr-28 lim-6 fshr-1 nlp-1 gpa-12 flp-12 ctsa-1.1 scrm-1 K07E1.1 F25E2.3 vhp-1 C01B10.3 cyp-33C7 cyp-33C8 aqp-4 asp-5 gcp-2.1 flp-11 cyp-34A5 ttm-2 W02B12.1 psd-1 lfe-2 dhs-21 Y32F6A.5
aex-4 sma-10 cal-5 Y59C2A.1 fat-2 asp-17 tig-2 pah-1 sbp-1 nlp-40 nekl-2 hacl-1 F26E4.3 C18B2.4 C55A6.7 Y4C6B.2 Y18D10A.23 crn-7 nhr-153 C26B9.5 aldo-1 ctl-2 Y43C5A.3 hen-1 pept-3
pqm-1 mtl-1 spp-1 sta-2 cbl-1 nhr-8 C49C3.9 slo-2 sqst-2 swt-6 unc-14 hgo-1 cdr-2 asp-4 Y47G6A.5 F43C9.2 sod-4 mpk-2 vamp-8 lipl-4 dpy-31 cyp-34A8 cyp-33C9 gpd-3 nas-5
R08F11.1 nspg-6 lgc-44 sek-6 thn-2 slc-17.6 F26A3.4 Y51B9A.9 cat-4 C31H5.6 F35F10.1 zipt-2.1 nlp-27 ftn-1 nhx-4 lgc-32 cri-2 pyk-2 unc-43 F57B9.3 R07E3.4 cpr-3 clec-61 mul-1 lite-1
sma-4 lgmn-1 nrf-5 glna-2 F35C8.5 R09F10.1 vglu-3 lys-7 sid-2 pvf-1 ets-9 cup-16 clp-4 lipl-5 abf-2 syx-2
